extracellular matrix organization (GO:0030198)
Drosophila melanogaster, FlyEnrichr library GO Biological Process 2018

Set type: genes annotated to a Gene Ontology biological process

Genes (34):
- AdamTS-A (ADAM metallopeptidase with thrombospondin type 1 motif A)
- CG15080 (uncharacterized protein)
- CG31268 (uncharacterized protein)
- CG42342 (uncharacterized protein)
- CG43333 (uncharacterized protein)
- CG5455 (uncharacterized protein)
- CG5758 (uncharacterized protein)
- CG6184 (uncharacterized protein)
- Chc (Clathrin heavy chain)
- Col4a1 (Collagen type IV alpha 1)
- Fas1 (Fasciclin 1)
- gammaCOP (Coat Protein (coatomer) gamma)
- Gyc76C (Guanylyl cyclase at 76C)
- LanB1 (LanB1)
- LanB2 (Laminin B2)
- mfas (midline fasciclin)
- Mmp1 (Matrix metalloproteinase 1)
- Mmp2 (Matrix metalloproteinase 2)
- mmy (mummy)
- Mp (Multiplexin)
- Pi4KIIIalpha (Phosphatidylinositol 4-kinase III alpha)
- Pis (Phosphatidylinositol synthase)
- Plod (procollagen lysyl hydroxylase)
- Ppn (Papilin)
- Pten (Phosphatase and tensin homolog)
- Pxn (Peroxidasin)
- Reck (Reversion-inducing-cysteine-rich protein with kazal motifs)
- Sec23 (Secretory 23)
- Sec24CD (Secretory 24CD)
- shi (shibire)
- sktl (skittles)
- Timp (Tissue inhibitor of metalloproteases)
- vkg (viking)
- wus (wurst)
